Organism: Drosophila melanogaster
Source: Alliance of Genome Resources curated wild-type expression

Genes expressed here (1):
- ChAT (Choline acetyltransferase): (adult stage, in situ reporter) PMID:21120933

Structure: lobula columnar neuron LC1
Lobula columnar neuron that arborizes with fine and bleb-type terminals in lobula layers 5 and 6. It is a cholinergic neuron (Varija Raghu et al., 2011).
Identifier: FBbt:00003871
Synonyms: LC1; lobula columnar neuron Lcn1; lobular columnar neuron Lcn1
Parent terms: is a lobula columnar neuron; is a adult cholinergic neuron
